Curated Gene Ontology annotations of one organism
Evidence codes: ISS sequence or structural similarity

cytoskeleton (cellular component, GO:0005856)
- R9WWV5 (Beta-actin): located in, ISS

dense body (cellular component, GO:0097433)
- R9WWV5: located in, ISS

focal adhesion (cellular component, GO:0005925)
- R9WWV5: located in, ISS

plasma membrane (cellular component, GO:0005886)
- R9WWV5: located in, ISS

Organism: Rhamdia quelen
